# EGR4 (early growth response 4)

Organism: Homo sapiens
Source: ChEA3 tissue library, circulatory
Content: genes co-expressed with the factor in samples of this tissue

Co-expressed genes (300):
ACOT4 DLX1 DHDH MATN4 S100A2 CATSPERZ FBXO2 TINAG VSTM1 RASGEF1C NBEAP3 AP1M2 KREMEN2 MNX1 C1QL4 C1QL1 NOTUM KRT16 ADM5 KRT8 CD70 H2AB3 LARGE2 UGT2B7 TERT
RARRES2P6 MANEAL ZBED10P CSPG5 INSM2 LSR TMEM52 PDZK1IP1 MAD2L2 LRRN4 RIPK4 KISS1R AC007325.4 PKP3 MT1JP LRTM2 KRT32 BEGAIN TP73 STRA13 GJB3 KCTD14 ZBED2 LY6K NDUFB4P11
CLPSL2 PDZD4 CA10 CDRT15P10 CNFN NCOR1P1 HOXD11 CDC42BPG PAX2 KHDC1L CITED4 MT1XP1 SYP DDX27 DBNDD2 TRIML1 KIAA0319 SPINT2 LAGE3 ID1 NUDT1 SPATA33 ARHGEF16 SEPTIN14P12 SYNGR4
NEUROG2 ZIC2 CAPSL UCN2 CCNO USP43 EBI3 WFDC2 PKMYT1 GALNT14 ADGRB1 RHEBL1 HUS1B FAM241B PRSS22 OR2AT1P PROC HENMT1 CRYBG2 NETO1 MT1F FAHD2B RTN4R TRAPPC2L BRSK2
ZNF593 SERPINA6 CDT1 OTX1 HSD17B10 SMKR1 F8A1 NSUN5 RAP1GAP PHF21B MYBL2 CAMSAP3 CFAP144 PQBP1 RBM11 CHCHD6 MAPK8IP2 RP13-726E6.2 PRR5-ARHGAP8 KIF2C CLDN9 HMSD TRAIP GPR3 SLC48A1
RP11-501C14.7 MT1E E2F1 TMEM160 CDIPTOSP NCAPH2 CFAP73 FBXL16 OVOL2 ENO1 NELFCD FAM43B C11orf86 RBFA SMIM24 BCL2L12 KRTAP2-4 GAD1 ITPKA IRX2-DT MT2A DLL3 KIRREL2 RAB19 RP4-800M22.1
RPS6KA1 FAM25A POU5F1 TRIM7 IL22RA1 MROH6 CTSV ACTR5 CATSPERQ TNF GPRC5D CORT TMEM191B FAHD2CP LRRC61 GREP1 UBE2S RIMS3 FAM81A RECQL4 SPDEF CYC1 C19orf33 HNF1B APOBEC3B
HSD11B2 GPRIN1 NRG2 HMCES DRC10 CHMP1A TUBB8B H2AX LBX1 CYP4F29P E2F2 GRIN2C EPHA6 SUV39H1 FAM209A STK32C SLC25A33 S100A6 F12 ROPN1L METTL1 RHOV CDK5RAP1 RHOF DUSP9
CFAP90 SLCO4A1 KLF14 GALR2 GSS TIMM17B DMKN HOXC13 UBE2C BAIAP2L1 GPKOW MISP AUNIP DISP3 LHX1 XK VMO1 RRP1 OR2B6 RP1-34B20.4 SFN ADRM1 TUBB8 CIB2 IRX2
MTG2 ABCC6P2 ASPNAT KCNK7 H2AB2 MVD ACOT1 IFNLR1 TK1 WDR62 CTNNBL1 PLEKHG4B TGM4 NDUFS3 MCIDAS ZP3 ELFN1 SNRPB RP11-109N23.6 PRKCZ AC254788.1 TOMM40 RP11-848P1.7 NMU PDF
SMIM45 MAP7 SYNGR3 SDHB PAFAH1B3 CDCA5 TTC9B SYT8 PLP2 NDUFS6 HSPBP1 PDRG1 PADI1 GLTPD2 SLC29A2 SDF2L1 CYP27B1 HES6 SHISA8 AURKAIP1 PSMC3IP PSMA7 SSTR5 PIMREG BOP1
WRAP53 GRB7 SFMBT1 ADORA1 SAC3D1 PRIM1 IDH3B NOSIP RFC2 HMGB2P1 MRPS15 CTD-2124B8.2 ATOH7 IGFL1 TNNI2 ATAD3B ALKBH2 ORC1 EIF6 LA16C-60H5.7 MRPS24 AP000721.4 ACD TIGD3 ACAA2
